# oxalate transmembrane transporter activity (GO:0019531)

Organism: Homo sapiens
Source: miEAA, GO Annotations indirect mature

microRNAs (117):
hsa-miR-4465, hsa-miR-4753-3p, hsa-miR-1825, hsa-miR-411-5p, hsa-miR-4430, hsa-miR-4764-3p, hsa-miR-199a-5p, hsa-miR-6829-3p, hsa-miR-6778-3p, hsa-miR-27b-3p, hsa-miR-513a-5p, hsa-miR-4306, hsa-miR-124-3p, hsa-miR-6879-3p, hsa-miR-128-3p, hsa-miR-192-5p, hsa-miR-6747-3p, hsa-miR-216a-3p, hsa-miR-4294, hsa-miR-1247-3p, hsa-miR-500b-3p, hsa-miR-6875-3p, hsa-miR-6794-5p, hsa-miR-4476, hsa-miR-1297,
hsa-miR-3156-5p, hsa-miR-185-5p, hsa-miR-4324, hsa-miR-1200, hsa-miR-891a-3p, hsa-miR-6859-5p, hsa-miR-4712-5p, hsa-miR-4722-3p, hsa-miR-618, hsa-miR-7-5p, hsa-miR-4659b-3p, hsa-miR-548s, hsa-miR-3065-3p, hsa-miR-4435, hsa-miR-4667-3p, hsa-miR-3681-3p, hsa-miR-4701-5p, hsa-miR-26a-5p, hsa-miR-3202, hsa-miR-3198, hsa-miR-1303, hsa-miR-3652, hsa-miR-215-3p, hsa-miR-6887-3p, hsa-miR-3916,
hsa-miR-130b-5p, hsa-miR-3152-3p, hsa-miR-4784, hsa-miR-770-5p, hsa-miR-8085, hsa-miR-3928-3p, hsa-miR-26b-5p, hsa-miR-3135b, hsa-miR-544b, hsa-miR-6871-3p, hsa-miR-660-3p, hsa-miR-5571-5p, hsa-miR-4723-5p, hsa-miR-21-5p, hsa-miR-6832-5p, hsa-miR-4716-3p, hsa-miR-6758-5p, hsa-miR-6812-3p, hsa-miR-6870-5p, hsa-miR-302b-5p, hsa-miR-6731-5p, hsa-miR-324-5p, hsa-miR-4279, hsa-miR-215-5p, hsa-miR-5698,
hsa-miR-3914, hsa-miR-4309, hsa-miR-6869-5p, hsa-miR-5697, hsa-miR-1976, hsa-miR-4756-5p, hsa-miR-483-5p, hsa-miR-335-5p, hsa-miR-10a-5p, hsa-miR-216b-5p, hsa-miR-5693, hsa-miR-4644, hsa-miR-3187-3p, hsa-miR-5195-3p, hsa-miR-6727-3p, hsa-miR-765, hsa-miR-27a-3p, hsa-miR-409-3p, hsa-miR-588, hsa-miR-4659a-3p, hsa-miR-4739, hsa-miR-199b-5p, hsa-miR-4640-3p, hsa-miR-6876-5p, hsa-miR-33a-3p,
hsa-miR-1-3p, hsa-miR-7106-5p, hsa-miR-7515, hsa-miR-302d-5p, hsa-miR-3125, hsa-miR-193b-5p, hsa-miR-3150b-3p, hsa-miR-1321, hsa-miR-3175, hsa-miR-145-5p, hsa-miR-6856-5p, hsa-miR-7111-5p, hsa-miR-4307, hsa-miR-494-3p, hsa-miR-6773-3p, hsa-miR-6791-3p, hsa-miR-1289
